Organism: Homo sapiens
Source: miEAA, GO Annotations indirect mature

microRNAs (103):
- hsa-miR-4467
- hsa-miR-26b-5p
- hsa-miR-6852-3p
- hsa-miR-181a-5p
- hsa-miR-5006-3p
- hsa-miR-605-5p
- hsa-miR-4308
- hsa-miR-20b-5p
- hsa-miR-3960
- hsa-miR-4762-5p
- hsa-miR-1258
- hsa-miR-141-5p
- hsa-miR-378a-3p
- hsa-miR-8072
- hsa-miR-5089-5p
- hsa-miR-128-3p
- hsa-miR-494-3p
- hsa-miR-4446-5p
- hsa-miR-1266-3p
- hsa-miR-8485
- hsa-miR-513a-5p
- hsa-miR-26a-5p
- hsa-miR-590-5p
- hsa-miR-4325
- hsa-miR-6791-5p
- hsa-miR-5189-5p
- hsa-miR-1178-5p
- hsa-miR-149-5p
- hsa-miR-4639-5p
- hsa-miR-939-3p
- hsa-miR-4693-5p
- hsa-miR-17-5p
- hsa-miR-769-3p
- hsa-miR-2115-3p
- hsa-miR-642a-5p
- hsa-miR-144-5p
- hsa-miR-6728-5p
- hsa-miR-100-5p
- hsa-miR-4318
- hsa-miR-1179
- hsa-miR-101-3p
- hsa-miR-27b-3p
- hsa-miR-27a-3p
- hsa-miR-192-5p
- hsa-miR-93-5p
- hsa-miR-526b-3p
- hsa-miR-23b-3p
- hsa-miR-335-5p
- hsa-miR-1470
- hsa-miR-6885-3p
- hsa-miR-519d-3p
- hsa-miR-106b-5p
- hsa-miR-7111-3p
- hsa-miR-4292
- hsa-miR-21-5p
- hsa-miR-9-5p
- hsa-miR-130b-3p
- hsa-miR-6513-5p
- hsa-miR-212-3p
- hsa-miR-4755-5p
- hsa-miR-551b-5p
- hsa-miR-4667-3p
- hsa-miR-450b-3p
- hsa-miR-423-5p
- hsa-miR-3183
- hsa-miR-1285-3p
- hsa-miR-519c-3p
- hsa-miR-3180-5p
- hsa-miR-4497
- hsa-miR-141-3p
- hsa-miR-20a-5p
- hsa-miR-3160-5p
- hsa-miR-519a-3p
- hsa-miR-215-5p
- hsa-miR-216a-3p
- hsa-miR-3614-5p
- hsa-miR-519b-3p
- hsa-miR-7157-5p
- hsa-miR-675-5p
- hsa-miR-1182
- hsa-miR-4530
- hsa-miR-335-3p
- hsa-miR-3909
- hsa-miR-6860
- hsa-miR-4310
- hsa-miR-106a-5p
- hsa-miR-3187-5p
- hsa-miR-6721-5p
- hsa-miR-3152-3p
- hsa-miR-892a
- hsa-miR-4789-3p
- hsa-miR-612
- hsa-miR-377-3p
- hsa-miR-7152-5p
- hsa-miR-3681-3p
- hsa-miR-18a-5p
- hsa-miR-221-3p
- hsa-miR-4723-3p
- hsa-miR-99a-5p
- hsa-miR-132-3p
- hsa-miR-6853-5p
- hsa-miR-922
- hsa-miR-6769b-3p

microRNA set: positive regulation of extracellular matrix organization (GO:1903055)
